gamma-delta T cell differentiation
Mus musculus, Gene Ontology annotations

The process in which a relatively unspecialized hemopoietic cell acquires specialized features of a gamma-delta T cell. A gamma-delta T cell is a T cell that expresses a gamma-delta T cell receptor complex.

Identifier: GO:0042492
Synonyms: gamma-delta T lymphocyte differentiation; gamma-delta T-cell differentiation; gamma-delta T-lymphocyte differentiation
Parent terms: is a T cell differentiation; is a gamma-delta T cell activation
Child terms with annotated genes: gamma-delta intraepithelial T cell differentiation (2); gamma-delta T cell lineage commitment (2)
Aspect: biological process
Evidence codes: IMP mutant phenotype

Genes annotated directly (3):
- Jag2 (jagged 2): involved in, IMP PMID:10383933
- Sox13 (SRY (sex determining region Y)-box 13): involved in, IMP PMID:17218525; IMP PMID:30413363
- Tcf7 (transcription factor 7, T cell specific): involved in, IMP PMID:30413363

Further genes annotated to more specific terms (4):
- Scart1 (scavenger receptor family member expressed on T cells 1)
- Ccr9 (C-C motif chemokine receptor 9)
- Gpr18 (G protein-coupled receptor 18)
- Scart2 (scavenger receptor family member expressed on T cells 2)
